Organism: Caenorhabditis elegans
Source: WormEnrichr library GO Biological Process GeneRIF Predicted zscore
Set type: genes predicted for the term from their co-expression with genes already linked to it

Genes (200):
tftc-3, rnh-2, hrpf-2, tdp-1, him-17, ccep-97, npp-15, mip-2, T07C4.3, dsb-2, T24D1.2, ctf-4, rae-1, ulp-2, meg-2, dscc-1, sna-2, mcm-7, capg-2, orc-4, wago-1, T23B3.1, hel-1, cyk-4, swsn-6,
C49F5.6, klc-1, ergo-1, set-24, lin-35, rnr-1, Y37E11AL.3, C50B6.3, lin-53, act-2, chk-1, mcm-4, usp-14, fsn-1, C08F8.3, knl-1, npp-2, zipt-2.4, rpb-3, gon-4, skp-1, K02F6.7, cdc-5L, npp-8, cfim-2,
drsh-1, rad-51, mcm-3, lex-1, tbp-1, rba-1, nop-1, plk-1, cdk-1, imb-2, slx-1, mlh-1, W04D2.4, rcor-1, wapl-1, F14H3.5, toe-2, vrk-1, snpc-4, ZK1098.2, C18F10.7, pri-1, mcm-2, K09E3.7, pig-1,
F10E9.3, htp-2, dnj-23, dsh-2, rif-1.1, mes-4, bub-3, mei-1, T19H12.2, trcs-2, cdc-25.1, rfc-3, ints-7, F33D11.10, spt-16, hal-2, tim-1, lmn-1, pash-1, dpl-1, zen-4, tyms-1, spn-4, cpb-3, tba-1,
citk-2, icp-1, F56F11.4, tsp-12, orc-1, spd-2, vps-39, ari-1.4, lrr-1, hcf-1, Y106G6H.6, rpa-1, rnr-2, drp-1, mop-25.3, gld-3, tbg-1, ran-1, dpf-3, lin-65, cku-70, sun-1, csn-1, mcm-5, mbtr-1,
ceh-83, hsr-9, scc-1, rpa-2, orc-5, npp-23, tbb-1, Y14H12B.2, ubq-1, swsn-2.2, pold-2, sut-6, glh-3, gip-2, cdl-1, mus-101, T05F1.2, D2030.8, prmt-9, ifet-1, Y24F12A.1, mcm-6, zyg-12, brf-1, dut-1,
glp-1, npp-19, eri-1, tba-2, pold-1, hcp-1, npp-10, ung-1, ify-1, wdr-5.1, npp-5, pcn-1, cyb-1, F40F8.11, wee-1.3, efl-1, czw-1, asfl-1, mcm-10, nasp-2, hira-1, bath-42, slc-17.2, parp-2, F09G2.8,
ddx-17, F41G3.6, R144.10, meg-3, isw-1, bath-2, gpd-1, dnsn-1, syf-3, B0205.9, gmpr-1, usip-1, eri-5, ani-1, meg-4, F14D7.2, ndc-80, mre-11, kle-2, fzy-1, F26A1.1, egc-2, mdf-2, B0205.1, lin-54

Set: mitotic spindle checkpoint (GO:0071174)
